GO term: L-lactate dehydrogenase (NAD+) activity
Species: Caenorhabditis elegans
Database: Gene Ontology annotations
Description: Catalysis of the reaction: (S)-lactate + NAD+ = pyruvate + NADH + H+.
Identifier: GO:0004459
Parent terms: is a L-2-hydroxycarboxylate dehydrogenase (NAD+) activity; is a L-lactate dehydrogenase activity
Aspect: molecular function
Evidence codes: IBA biological aspect of ancestor; IDA direct assay; IEA electronic annotation

Genes annotated directly (1):
- ldh-1 (L-lactate dehydrogenase): enables, IDA PMID:24195791; IEA; IBA
